Organism: Mus musculus
Source: Mouse Genome Informatics, Mammalian Phenotype annotations of single-gene genotypes
Further genes annotated only to more specific terms: 1661

Genes whose perturbation gives this phenotype (3):
- Map4 (microtubule-associated protein 4): Map4<em2Coop>/Map4<em2Coop> PMID:39473976
- Npl (N-acetylneuraminate pyruvate lyase): Npl<em2Avps>/Npl<em2Avps> PMID:37390204
- Ryr1: Ryr1<em2Zor>/Ryr1<+> PMID:32242214; Ryr1<em2Zor>/Ryr1<em2Zor> PMID:32242214

Phenotype: muscle phenotype
the observable morphological and physiological characteristics of the mammalian tissue composed of contractile cells or fibers that effects movement of an organ or part of the body that are manifested through development and lifespan
Identifier: MP:0005369
Parent terms: is a mammalian phenotype
Child terms with annotated genes: abnormal muscle physiology (999); abnormal muscle morphology (1173)
